Coal worker's pneumoconiosis
Homo sapiens, Enrichr library Rare Diseases GeneRIF Gene Lists

Set type: genes associated with a disease
Resource: https://www.ncbi.nlm.nih.gov/gene/about-generif

Genes (46):
- FAS (Fas cell surface death receptor)
- HSPA1L (heat shock protein family A (Hsp70) member 1 like)
- ICAM1 (intercellular adhesion molecule 1)
- IL6 (interleukin 6)
- CCR5 (C-C motif chemokine receptor 5)
- HSPA1A (heat shock protein family A (Hsp70) member 1A)
- ATG5 (autophagy related 5)
- ATG12 (autophagy related 12)
- HSPA1B (heat shock protein family A (Hsp70) member 1B)
- FASLG (Fas ligand)
- IL1RN (interleukin 1 receptor antagonist)
- CX3CR1 (C-X3-C motif chemokine receptor 1)
- ANXA5 (annexin A5)
- MMP3 (matrix metallopeptidase 3)
- HSPA4 (heat shock protein family A (Hsp70) member 4)
- CCL2 (C-C motif chemokine ligand 2)
- SMAD4 (SMAD family member 4)
- IL4 (interleukin 4)
- HSPB1 (heat shock protein family B (small) member 1)
- TNFRSF1B (TNF receptor superfamily member 1B)
- NLRP3 (NLR family pyrin domain containing 3)
- MIR196A2 (microRNA 196a-2)
- MIR499A (microRNA 499a)
- SPARC (secreted protein acidic and cysteine rich)
- GSTM1 (glutathione S-transferase mu 1)
- MIR146A (microRNA 146a)
- SPP1 (secreted phosphoprotein 1)
- TNFRSF18 (TNF receptor superfamily member 18)
- TGFB1 (transforming growth factor beta 1)
- CXCL8 (C-X-C motif chemokine ligand 8)
- CASP8 (caspase 8)
- LAMB1 (laminin subunit beta 1)
- RASSF1 (Ras association domain family member 1)
- MMP7 (matrix metallopeptidase 7)
- H19 (H19 imprinted maternally expressed transcript)
- CCR2 (C-C motif chemokine receptor 2)
- MIR149 (microRNA 149)
- LRBA (LPS responsive beige-like anchor protein)
- IL1B (interleukin 1 beta)
- PTGS2 (prostaglandin-endoperoxide synthase 2)
- MUC5B (mucin 5B, oligomeric mucus/gel-forming)
- MBL2 (mannose binding lectin 2)
- ATG10 (autophagy related 10)
- IL17A (interleukin 17A)
- IL1A (interleukin 1 alpha)
- TNF (tumor necrosis factor)
